# RHOBTB2

Organism: Homo sapiens
Source: miEAA, NPInter mature

microRNAs (6):
- hsa-miR-106b-3p
- hsa-miR-767-3p
- hsa-miR-877-3p
- hsa-miR-642a-5p
- hsa-miR-629-3p
- hsa-miR-1976
